# Vascular endothelial cell, Fat pad

Organism: Mus musculus
Source: CellMarker 2.0
Tissue: Fat pad
Condition: normal

Marker genes (1):
- Cdh5 (cadherin 5): experiment (PMID 35356864)

Cell Ontology: CL:0000115
Papers: Parent-of-origin effects propagate through networks to shape metabolic traits. eLife 2022 (PMID 35356864)
